# GI-1

Organism: Homo sapiens
Source: Harmonizome dataset Sanger Dependency Map Cancer Cell Line Proteomics
Set type: cell line
Association: gene-cell line associations by differential expression of genes across cell lines
Measurement: protein expression by mass spectrometry

cell line derived from Glioblastoma Tumour (Cell Model Passports, SIDM00273)

Higher abundance (97):
ABCF2 AHSG ANXA6 ARHGAP35 ASPA ATP2B4 BZW2 C1orf116 CAP2 CAV2 CCDC167 CENPU CEP295NL CLPTM1L COL6A1 COL6A2 CRBN CTHRC1 CXCR4 DARS2 DHX16 DIS3 DMAP1 DUSP12 DYNC2H1
EEF1G EFR3A ELAC2 ENAH FLNC FXR2 GIT2 GOPC GPR179 IFT22 IFT74 IL17F IMPDH1 JUN KATNAL2 KIF14 KIF1B KPNA2 KPNA7 MAP1A MELK MID1 NCKIPSD NDC80 NECAB2
NPLOC4 P4HA1 P4HA2 PABPC1L PBK PDIA6 PDK1 PDLIM7 PECR PELO PPP1CA PPP1R12A PPP1R13L PPP2R2A PSMC1 PSMC2 PSMD2 RHEB RNF5 RPL13 RPL23 SETD2 SND1 SUGT1 TAF6
TAF9B TAGLN TBC1D24 TBCE TGFBI TIAL1 TNPO1 TOMM34 TP53BP1 TRIO TRIP13 TTK TUBA1C TUBB6 TYMS UFC1 VCP WDR70 WRN YEATS2 ZFAND5 ZFAND6

Lower abundance (98):
- ABCA7 (ATP binding cassette subfamily A member 7)
- ACSF3 (acyl-CoA synthetase family member 3)
- AHCYL1 (adenosylhomocysteinase like 1)
- AHNAK2 (AHNAK nucleoprotein 2)
- ANTXR2 (ANTXR cell adhesion molecule 2)
- AP4S1 (adaptor related protein complex 4 subunit sigma 1)
- ARFGEF2 (ARF guanine nucleotide exchange factor 2)
- ATP11A (ATPase phospholipid transporting 11A)
- ATP13A1 (ATPase 13A1)
- BCHE (butyrylcholinesterase)
- BCR (BCR activator of RhoGEF and GTPase)
- BET1L (Bet1 golgi vesicular membrane trafficking protein like)
- BRI3BP (BRI3 binding protein)
- CACTIN (cactin, spliceosome C complex subunit)
- CDH11 (cadherin 11)
- CHMP2A (charged multivesicular body protein 2A)
- CIP2A (cellular inhibitor of PP2A)
- CISD1 (CDGSH iron sulfur domain 1)
- COMTD1 (catechol-O-methyltransferase domain containing 1)
- DCPS (decapping enzyme, scavenger)
- DDAH1 (dimethylarginine dimethylaminohydrolase 1)
- DNAH8 (dynein axonemal heavy chain 8)
- DOCK6 (dedicator of cytokinesis 6)
- DYNLT3 (dynein light chain Tctex-type 3)
- ECE1 (endothelin converting enzyme 1)
- ECT2 (epithelial cell transforming 2)
- ERP29 (endoplasmic reticulum protein 29)
- FBXO2 (F-box protein 2)
- FGFRL1 (fibroblast growth factor receptor like 1)
- GALNT7 (polypeptide N-acetylgalactosaminyltransferase 7)
- GTF2H1 (general transcription factor IIH subunit 1)
- HSD17B8 (hydroxysteroid 17-beta dehydrogenase 8)
- ISCU (iron-sulfur cluster assembly enzyme)
- ISOC2 (isochorismatase domain containing 2)
- ITPK1 (inositol-tetrakisphosphate 1-kinase)
- ITPR3 (inositol 1,4,5-trisphosphate receptor type 3)
- KANSL3 (KAT8 regulatory NSL complex subunit 3)
- KDM4A (lysine demethylase 4A)
- KIF1C (kinesin family member 1C)
- L2HGDH (L-2-hydroxyglutarate dehydrogenase)
- LACTB (lactamase beta)
- LACTB2 (lactamase beta 2)
- LNPEP (leucyl and cystinyl aminopeptidase)
- LRRC20 (leucine rich repeat containing 20)
- MAGEB1 (MAGE family member B1)
- MAN2B2 (mannosidase alpha class 2B member 2)
- MARK3 (microtubule affinity regulating kinase 3)
- MBNL1 (muscleblind like splicing regulator 1)
- MIS18A (MIS18 kinetochore protein A)
- MSI2 (musashi RNA binding protein 2)
- NAA30 (N-alpha-acetyltransferase 30, NatC catalytic subunit)
- NDUFB6 (NADH:ubiquinone oxidoreductase subunit B6)
- NHERF1 (NHERF family PDZ scaffold protein 1)
- NHERF2 (NHERF family PDZ scaffold protein 2)
- NPC2 (NPC intracellular cholesterol transporter 2)
- NR1I3 (nuclear receptor subfamily 1 group I member 3)
- NSMCE1 (NSE1 component of SMC5/6 complex)
- NT5DC3 (5'-nucleotidase domain containing 3)
- NUP210 (nucleoporin 210)
- PAK1IP1 (PAK1 interacting protein 1)
- PARN (poly(A)-specific ribonuclease)
- PCF11 (PCF11 cleavage and polyadenylation factor subunit)
- PDCD6 (programmed cell death 6)
- PET117 (PET117 cytochrome c oxidase chaperone)
- PHC3 (polyhomeotic homolog 3)
- PLCD3 (phospholipase C delta 3)
- PNPO (pyridoxamine 5'-phosphate oxidase)
- PPP3CC (protein phosphatase 3 catalytic subunit gamma)
- PSMG4 (proteasome assembly chaperone 4)
- PTAR1 (protein prenyltransferase alpha subunit repeat containing 1)
- RAB11FIP1 (RAB11 family interacting protein 1)
- RAB32 (RAB32, member RAS oncogene family)
- RAB8A (RAB8A, member RAS oncogene family)
- RAD50 (RAD50 double strand break repair protein)
- RER1 (retention in endoplasmic reticulum sorting receptor 1)
- RHOB (ras homolog family member B)
- RPS6KB2 (ribosomal protein S6 kinase B2)
- RRAGA (Ras related GTP binding A)
- SCAF11 (SR-related CTD associated factor 11)
- SDHB (succinate dehydrogenase complex iron sulfur subunit B)
- SERPINE2 (serpin family E member 2)
- SESN2 (sestrin 2)
- SFT2D3 (SFT2 domain containing 3)
- SFXN4 (sideroflexin 4)
- SHTN1 (shootin 1)
- SLC1A4 (solute carrier family 1 member 4)
- SLC25A10 (solute carrier family 25 member 10)
- SLU7 (spliceosome associated SLU7)
- SPRYD4 (SPRY domain containing 4)
- STAMBPL1 (STAM binding protein like 1)
- SUPT20HL1 (SUPT20H like 1)
- SYNPO (synaptopodin)
- TAP1 (transporter 1, ATP binding cassette subfamily B member)
- TCF20 (transcription factor 20)
- TIMM10B (translocase of inner mitochondrial membrane 10B)
- TIMM9 (translocase of inner mitochondrial membrane 9)
- UNK (unk zinc finger)
- UPP1 (uridine phosphorylase 1)

Link: https://cellmodelpassports.sanger.ac.uk/passports/SIDM00273
